Keipert syndrome
Drosophila melanogaster, Alliance of Genome Resources disease annotations

A syndrome characterized by craniofacial and digital abnormalities, mild to severe congenital sensorineural hearing loss, and variable learning difficulties that has material basis in hemizygous mutation in the GPC4 gene on chromosome Xq26.2.

Identifier: DOID:0111842
Synonyms: GPC4-RELATED CONDITION; KPTS; nasodigitoacoustic syndrome
Parent terms: is a X-linked recessive disease; is a syndrome; is a Lower Extremity Deformities, Congenital; is a Deafness
Evidence codes: IEA electronic annotation

Associated genes (1):
- dlp (dally-like): implicated via orthology, IEA based on GPC4 (Hsa)
